# EPB41

Organism: Homo sapiens
Source: Harmonizome dataset Pathway Commons Protein-Protein Interactions
Set type: interacting protein
Association: protein-protein associations from low-throughput or high-throughput protein-protein interaction data
Measurement: association by data aggregation

erythrocyte membrane protein band 4.1. The protein encoded by this gene, together with spectrin and actin, constitute the red cell membrane cytoskeletal network. This complex plays a critical role in erythrocyte shape and deformability. Mutations in this gene are associated with type 1 elliptocytosis (EL1). Alternatively spliced transcript variants encoding different isoforms have been described for this gene.[provided by RefSeq, Oct 2009] (NCBI Entrez Gene Database, 2035)

Genes (751):
HNRNPA3, RAB2A, AP2M1, NSUN2, H1-10, ABCF1, EIF3D, ITGA5, MYL12B, SEC23B, RAB11B, FLOT1, PABPN1, FAU, RAB5B, GAR1, CRYAB, RPL18, DIAPH1, SNRNP200, PUS1, HPRT1, ARF1, DDX3X, RPS26,
MDH2, RBBP4, IQGAP2, DDX47, RPL23A, PHACTR4, RASAL3, PLA2G4A, CPSF1, PNP, ANXA2, DHX16, KIF2A, AARS1, COPE, ESYT2, GLRX3, KIF5B, ELAVL1, CLTB, ACTN1, U2AF2, HNRNPM, PFN2, TSLIG3B,
PSMB2, NDUFA9, GMPS, KPNA2, RPS8, CLTC, RPL5, IQGAP1, MRPL13, EIF3L, TSN, NUP210, PHB1, MDN1, CSNK1A1, SUB1, LDHB, TIAL1, EEF2, IGF2BP2, DRD3, PARP1, LASP1, VCL, CIRBP,
FLOT2, PPP2CA, HNRNPL, CPSF7, CPNE1, SNX2, ZYX, G6PD, RPL21, SLK, EZR, KRT10, VSNL1, RPUSD3, SNU13, MYL4, SF3A3, ESYT1, CLIC2, SNRPD3, GOT2, SNRPA1, EIF2S2, CPSF6, LCP1,
GEMIN5, RBM4, NECAP2, FDFT1, PPP2R1A, ACTBL2, SRP9, TIMM13, TFAM, MSH2, SRSF3, PDCD5, SF1, STOM, ADD1, ITGAV, SPTA1, CFL1, GTF2I, CLINT1, CSNK2B, SNAP23, SUPT5H, RAB1A, ASF1B,
CPAP, MYH10, SLC4A1, TKT, CAPRIN1, AHNAK, ARF4, APOBEC3C, YWHAZ, SRSF2, LGALS1, RPS28, H4C6, PCBD1, RNMT, SNRPE, TUBB, RBMX, TRAP1, CAND1, DOCK5, HMGB2, VAPA, ARF6, ACP1,
AKR1C1, GSTO1, HNRNPAB, SFPQ, MYL6B, CELF2, CORO1B, FARSB, IGF2R, LSM12, ASF1A, NCBP1, MRPS23, PHB2, CDKN2A, POLR1C, TRMT112, PSMB3, AP1B1, BZW2, RAP1B, DAZAP1, RFC1, RPL36, PSMB5,
RPL7, CSNK2A1, BMP2K, YWHAH, NOL7, TUFM, SORBS1, RCC1, HSPA8, PCNA, NDUFA2, VASP, PSMC4, SRP14, TTLL12, NONO, USP10, RPS13, IGF2BP3, TFRC, NAPG, RPL13A, PTRH1, XRCC5, FLNB,
RPL28, RBM27, HMGA1, SEPTIN2, PUF60, GSTK1, PAICS, TIA1, ARL2, ACTG1, ATP5F1A, RAB7A, KRT2, PKM, ENO1, PDHB, PDLIM5, EIF2S1, NOP58, DHX9, GLUD1, DNAJC9, PRPF19, PES1, PDIA6,
H2BC11, CSE1L, PGAM5, RPL12, PSMA7, NACA, FEN1, HADHA, ANXA4, EIF3A, LLGL2, CORO1C, RPS18, BZW1, PRMT1, VPS35, FABP5, SRSF11, ARPC3, UBE2L3, ANXA7, SRI, SEC22B, ZC3H4, RPL29,
SEPTIN7, CALR, HNRNPA0, HSPE1, SEPTIN9, NARS1, ALYREF, SLIRP, KHSRP, CDK1, WASF2, ITGB1, SPTB, ZW10, TPM2, PHGDH, NDUFV2, POLR2C, MPO, NUP205, FKBP2, PTGES3, ACOT13, CNN2, PFKM,
VAMP3, EWSR1, TRMT61A, TRMT6, CD44, FLNC, DYNLRB1, COPG2, TGM2, MSN, RPL36A, HNRNPH2, WDR6, ITGA4, GDF15, RAC2, PITPNB, NPPA, MARCKS, MATR3, MPG, DDX6, PSME3, TPR, RAP2B,
PSMA6, ARPC4, RAB10, EPS15, LRPPRC, RPS23, H1-5, HNRNPA2B1, VPS28, RBM42, TRMT2A, TARS1, IPO5, STON2, EPN1, HNRNPU, ATP5F1C, YWHAB, SREK1, MPP1, YWHAQ, PNO1, SMAD3, DDX21, PELP1,
EIF3C, MCM2, MRTO4, CD9, VARS1, PSMA5, ALDH1B1, MYL12A, TUBB6, RBM14, RPS17, EIF5, PEBP1, FUS, PRDX3, HNRNPC, PRDX6, SNRPD2, TJP2, SND1, HLA-A, PSMA1, CKAP5, SNX3, RAB5A,
MRPS28, NUDC, XPO1, SMCHD1, LYZ, LIMS1, ALDOA, PDCD10, SERBP1, ASCC2, UBE2N, IMPDH2, APP, RPS12, C2CD2L, RUVBL2, RAB11A, GTPBP4, COX5B, TRIM28, HNRNPH1, RANBP1, MACF1, AP3S1, MSH3,
TTC9C, ST13, SRP68, IDI1, CCDC59, EIF4H, RPL26L1, RTCA, POLDIP3, KIF5A, DOCK1, RAB5C, KIDINS220, GALE, TSLIG3A, RAC1, C1QBP, PI4KA, RPL23, RPL27A, CLIC1, ATP6V1E1, MGME1, H2AC1, CSTB,
GDI2, PSMG2, S100A11, CAPZB, RPS15A, RTCB, EIF4G1, S100A9, RACK1, MRPS6, YBX1, MYH1, PICALM, ACACA, FLNA, DCTN1, EMG1, PTBP3, OLA1, LARP1, RPL17, DBR1, RHOC, RPS16, SSB,
NUMA1, MYL6, NXF1, TPT1, FHL1, ACTR1A, MX1, TLN1, METTL17, NUP155, RPL24, SNRPD1, ZFP91, RPLP2, QARS, ELOC, CACYBP, G3BP2, SNRPB2, DNAJB1, YWHAE, CBX3, HNRNPR, PAFAH1B2, RPL26,
RNH1, AP2A2, STXBP3, RPS25, GET3, G3BP1, ZRANB2, BCAM, ATP5PO, HDAC1, RAE1, FXR1, FUBP1, AP2A1, LARP4B, DDX5, RPA1, FKBP1A, LRRC59, PSMG1, HNRNPDL, AIMP2, MYH9, LIG3, RBM39,
STIP1, LSM6, ARHGEF2, H2AZ2, GNAI3, SAR1B, DLD, EPB41L2, NHP2, RALY, SEC24C, MOGS, CBR1, PDAP1, KRT18, PABPC1, TUBA4A, SRSF5, HSPA9, KARS1, HNRNPK, RPS3, THRAP3, ACTN4, NPM1,
RPS2, RPS11, CLNS1A, KRT1, DAB2, HADHB, EIF2S3, KANK2, RPL10, SAR1A, TAGLN2, PFAS, PA2G4, EIF3F, HNRNPUL2, CASK, BAG2, ASCC3, PIN4, ACTR3, CCT2, PSMA2, PPID, SLC3A2, CDC42BPB,
TPM3, MYO1D, RPS9, DHX30, USP15, MYL1, ARHGEF1, VPS26A, SF3B1, RAB8A, BCLAF1, SCP2, SCRIB, RPS7, RPS10, UBC, ACLY, POP1, DDX17, LSAMP, UBA52, UBE2M, SNRPB, IPO4, DHX15,
RPSA, DDX55, YES1, PTBP1, RPL31, PPP1CA, AKR7A2, TMEM33, FIP1L1, PSPC1, LAMA5, SEC61B, HDLBP, EIF1, RPN1, RBM3, RPS14, GART, NUCLEOLIN, PRPF4, TARDBP, TXNDC17, DDX1, ILF2, GYPC,
SRSF1, CCT4, ANXA11, RSU1, PFKP, APOL2, SMAP2, RPS3A, SIPA1, HTT, MYH14, USP39, SEC14L1, PRKDC, RPL14, COMT, HIGD1A, COPB1, ATP5F1B, FMR1, ANP32B, SRSF9, NDUFS3, MTPN, MCM6,
KRT31, RPL38, PIP, SET, HSPA5, YTHDF2, ILK, CAP1, RPL15, COA5, DYNC1H1, PGK1, RPA3, EIF3B, PSMD11, AP2B1, SNRPA, RTRAF, RBM12, PSMD13, VPS4B, PRMT5, PFKL, PRPS2, CDK2,
RPS15, AFDN, RPS29, ILF3, NAP1L4, CST4, EIF5B, PRPF31, NAA15, RPL37, ECHS1, EIF3E, RPS24, NAPA, XRCC6, DDX18, HMGB1, RPL19, RPL4, ATP5MG, PCMT1, RPS6, RPS4X, ECPAS, MIF,
LSM14A, HNRNPF, CLIC5, ACTB, RPL7A, CYCS, FERMT3, EIF3G, DIMT1, ATP6V1B2, RPL10A, RPL8, BROX, STX4, DAD1, SPTBN1, SART1, TOP3A, GBE1, LDHA, SYNCRIP, U2AF1, SNRNP70, SRP72, YWHAG,
ANXA1, DRD2, RCC2, UBE2V1, BAG6, LRBA, TK1, CAPZA1, QKI, EEF1B2, VTA1, AK2, MAPRE1, HNRNPD, TUBB4B, TXN, HSPG2, NUDT21, FN1, EGFR, FSCN1, CNOT1, MACROD1, DLG1, GDI1,
DYNLL1, NOB1, NDUFA5, PIN1, MAP4, NAT10, HSPA1B, COPZ1, H2BC12L, RPS21, SEPTIN11, SSRP1, EFTUD2, CNBP, EIF3K, MRPS34, CDC42, ERLIN2, ACTA1, DNM2, ANXA6, TPM1, FBL, SSBP1, RPL6,
RPL22, EPB42, XRCC1, STX7, HNRNPA1, TAF15, CDH1, PCBP1, NAA38, SLC25A1, PSMC6, KPNB1, RAB35, RPL35, PSMB1, PSMB7, PRKCB, EIF4A1, NOP16, RPA2, CCT5, MCM3, SERPINH1, SPTAN1, DDX28,
KRT5

Link: http://www.ncbi.nlm.nih.gov/gene/2035
